# E2F6_ENCODE (part 2 of 2)

Organism: Homo sapiens
Source: Enrichr library ENCODE and ChEA Consensus TFs from ChIP-X
Set type: target genes near binding peaks of a transcription factor in ChIP experiments

Genes, continued:
MPC1, MELTF-AS1, HAUS4, LZTR1, SMARCE1, LMNB1, USP9X, DNAAF11, GINS3, CAPRIN2, CDCP1, HIBADH, LRRC20, CNOT11, UNG, LOC286059, TXNRD3, RAD17, TRAP1, MGA, CALU, TRIM45, CDKL1, CFAP43, LPCAT4,
MAPK1, METTL26, TCP11L1, HBQ1, FAM217B, IL17RA, PSD3, FOXK1, GEMIN8P4, SUMO2, CHAF1B, TEX14, TTC19, SLC38A12, GFPT1, DEPDC1, RMI2, MBLAC1, PITPNA, PMM2, GPC2, NELFB, PARP1, SCAF4, OTUD3,
HMCES, NEU1, SMIM11, PACRGL, SLC35B3, CDKN2C, CBX4, SLC35G1, GPD2, DNAAF5, RAD23A, PRORP, SKA3, ALDH1L2, TES, FBXW8, SLC7A6, ADCK2, HAND2-AS1, MSRA, PTCD2, BMS1, SLC9A3-OT1, LRRC8B, SPRYD4,
SLC17A5, JMJD8, SRPK1, DEK, TFG, LIMK2, TMEM60, RPS13, CALM2, MCCC2, APOBEC3B, TULP2, C10orf95, USP11, LOC100287015, NUP62, ABCA17P, SNAP47, EPM2A, NANOS1, GOLGA5, METTL2B, IDH2, CNOT1, HNRNPAB,
CDC123, TMEM250, PCNA-AS1, ZNF75A, CDKN1C, TIPIN, SYCP2, RAB24, CHRNA5, NPC1, TSNARE1, CHRAC1, B3GNT4, DARS1, FANCE, LOC100507373, SPAG4, RIMOC1, COPS8, COQ8A, UBR5, RNASEH2B, PRKAB1, PCLAF, DHRS12,
ZP3, PPM1B, RFESD, RTN3, EXOC3, PGCKA1, RSL24D1, BLOC1S6, ELAVL3, NCAPG, TALDO1, SMAGP, THEM4, ING2, ZNF341, PPIA, DCXR, MIF, PTGES3, GSTO1, WTAP, PCMTD2, SNRPC, TCTN1, RHOF,
MEST, CYB561D2, CDC6, METAP1D, KIAA0232, LOC344967, PRDX4, DMRTC2, ZFP14, P4HA3, CIRBP-AS1, THG1L, SKIC3, CD2BP2, NRIP3, EPCIP-AS1, HSPA4L, CLCN7, BTAF1, F11R, HMOX2, POLE4, TRIP13, SH2B2, ZNF589,
ANKLE1, ELOVL3, ALYREF, DOCK3, CCDC137, IPMK, LCMT2, HNRNPUL2-BSCL2, ADNP, VPS37B, ABHD5, KLHDC2, DHTKD1, ESYT1, SNORD50B, MED31, CLK1, YWHAE, RNF139, EAF2, TUBA1B, COQ6, EEFSEC, AEN, KLHL22,
MTHFD2, HEXB, ANXA4, TCERG1, SACK1G, MARCHF6, MTHFS, LOC100288846, TRAF3IP2-AS1, NUCKS1, MVB12A, THOC2, PCSK9, DHCR24, SAE1, SLC25A39, SLC39A8, NUP62CL, MRTO4, MZT2B, TMEM135, MLLT6, FBXW4, ZNF575, VPS45,
APBB3, SLC25A30, GON7, TRAPPC9, WNT2B, MFN2, ARPP19, ASAP1, NT5C3A, SLC19A2, TTLL7, HMGCR, EIF3K, MACIR, SRSF9, ANO6, ZSCAN2, MRAS, TXNDC9, CBR4, RASD2, LIN9, PARP2, ZNF628, RPS11,
HACL1, RAD51, XRCC2, EEF1B2, RFC3, ASCL2, CLCC1, SLX9, CUX1, RGCC, RNASE4, SPG7, CARHSP1, TBX10, HINT1, GLS2, GNPDA2, ZNF417, TBCB, RITA1, CDC37L1, ERCC6, PDIA4, STK32B, CHDH,
C6orf147, RPPH1, COA7, OSGIN2, DBNL, TEX10, COPS7A, PRELID3A, ESR2, NUP210, DUT, SRP54, AURKB, PMVK, CCNT1, NUDT9, HERPUD1, MZT1, LENG8, E2F5, TRIM59, PLLP, PMPCA, COA3, KCNG1,
FABP5, U2AF2, HSPG2, SCARB1, FAM185A, SLC2A8, TRIM8, USP4, MIS18BP1, NPRL2, SLC39A1, CAGE1, HSPE1-MOB4, LOC100287944, STRADA, CD8A, YBX2, CCNE2, PTBP1, BIRC5, MIS12, NGRN, SMARCC2, TOMM70, OPA1,
TGFB1, POU4F1, ING4, BCL7B, DAZAP1, SNX9, HTATIP2, PKP4, HMGA1, SSBP4, FCHSD2, REX1BD, CISD1, UBE2D4, TMA16, LOC100506083, ACSL4, MTA2, DYNC2I2, PPIF, CAMSAP1, INIP, SMAD2, GMNN, CLPP,
SPOPL, SLC2A4, HAUS5, LOC284023, DNAH14, ACTMAP, PHLDA2, TMEM179, PRELID1, DDB2, MACROD1, SPEN-AS1, OXSR1, STX4, RFC4, PTPMT1, RNF138, MIR212, UBXN8, CDT1, ABCF3, XXYLT1, MIR3621, NUP155, GTPBP2,
FNTB, TMEM106B, RPL37, SETD9, FGFRL1, OSBPL3, PROSER1, ANKEF1, PEBP1, SNRPD3, NBPF1, MOSPD2, MIR611, PAICS, ZNF782, CDCA4, CEP41, GMPS, RGL1, FBXL13, EBF2, DUSP10, TIPARP-AS1, RRP1, TBC1D15,
CCDC169-SOHLH2, TRIM44, DGAT2, DNAJB6, PIK3R3, KAT5, SNORD35B, CENPS, MNX1, PRR19, GPR63, EIF4EBP3, MDC1, B3GAT3, NSD1, HOMER1, PHTF2, ZFP36L1, MPHOSPH6, LRRC58, IL6R, DCUN1D4, TGS1, NT5M, KDM3A,
AP3S1, ACVR2A, MCM3AP-AS1, PPP1R3F, MIR1292, SLC25A4, DCK, CRKL, SP5, MRPL17, NRARP, POU2F1, LONP1, SMC6, BCDIN3D, COCH, SHMT1, SNHG5, BBS10, GSDMD, NAA50, ETS2, FRMD8, HLF, PDF,
CELF6, TXNDC5, SCAF11, EFCAB6, NOL7, TRIM25, PCID2, SPOUT1, SCN5A, DUSP28, CENATAC, BRME1, MICU1, SNORD48, KCTD12, VHL, SMC5, LSM5, FBXO4, TDRD3, EIF3B, CPT1A, FBXL5, SNORD110, HNRNPA0,
LOC153684, OLA1, KPNA3, AKR1E2, FAABTP, DYNLT2B, DLD, RPL39L, AVEN, PTDSS1, DERL1, SESTD1, ZNF740, IMPDH2, ARID1A, ADCY3, RBM14-RBM4, SYK, C1orf198, PDE3B, JMJD6, UBE2G1, SP3, CLNS1A, STXBP2,
HNRNPH1, ZNF691, TYMSOS, HSP90B1, RABGGTA, LSM4, CYBRD1, SMC3, POC1B-GALNT4, SEPTIN11, LTBR, CEMP1, PGM2, SLC25A19, ECHDC3, TMEM106C, TIAL1, G6PC3, ATP5F1E, GPR137C, FAN1, UPP1, MTMR9LP, PPM1E, TCF12,
LINC01465, SNRPA, STRN, STIM1, RIOX1, MTREX, TMEM68, BRD9, HERC3, KLF5, ZDHHC23, MIR663A, DTX4, CANX, GPC3, SLC25A40, ATP6V1B2, MOCOS, ZC3H8, ARHGEF10, TRIM62, SLC25A36, LOC100499484, RASSF8, ZNF398,
SEPHS2, HADH, PAPOLA, CCDC85C, PRMT3, ACTR1B, CDCA7, WDR62, PRCP, MIR3613, LETM2, KMT2C, LOC286190, NFE2L2, G2E3, PDE5A, RNF2, ARHGEF16, C11orf68, ETHE1, ZNF22-AS1, FLJ37035, EGLN3, RFX5, IGFBP4,
MYCBP2, ADCK5, AATF, HTR7P1, MEX3D, RIBC1, FAR1, SYP, IVNS1ABP, ASPH, WHRN, MRPL12, CHSY1, ZNF367, RAB4A, KAZALD1, HNRNPA1, SNHG20, TMEM64, CCDC191, PLEKHF2, TMEM160, MAP3K14, STARD3NL, EPOP,
L3HYPDH, USPL1, GRM8, PPP1R7, KCNC4, OXSM, C1orf53, SPHK1, STOM, STC2, CKLF, PLEKHJ1, SFMBT1, WDR35, OTUD1, MAPK6, OTX1, CCNL1, ERGIC3, RECQL, ARSK, TOP3A, DLX2, DNPH1, SETMAR,
ZNF879, MCRIP2, ZFAND4, ATP6V1A, PHF10, ZNF785, MIR3912, APPL1, FAM24B-CUZD1, SEH1L, ATIC, C1QL1, PIP4P1, TRIM13, PTER, UCK2, USH1G, ASH2L, DFFA, VPS29, SPEN, MET, TSC2, WWP2, ZNF473,
TSPO, RNPS1, NFE2L1, SNORA24, GCHFR, DOK1, PARD3B, CEBPA, SMCR8, MELTF, ENO1, TRMT10C, LENG9, RNF32-DT, HCG11, NUP50, STK4, TRMT6, EARS2, RAB11A, LOC728752, CMC1, GAK, COX18, MIR4716,
NOC3L, DBP, MXD3, TONSL, SMIM13, DPH6, CPSF3, ZNF580, PINX1, SNORA26, CRTAP, ITPR3, ZFR2, PM20D2, WDR31, FAM111A, PUM3, PAAF1, TP53INP1, ANKS6, NEMP2, APOLD1, CCDC88C, EML5, EDEM1,
DNAJC11, HES6, G3BP1, CCDC171, MRPL30, PRPF3, ADAM17, HNRNPUL1, ZFYVE21, NANS, SNHG6, RIMKLB, EEF1AKMT1, MED17, SCAI, TNFRSF10B, DMAC2L, ZFAS1, GNB1L, C7orf25, CTBP1, UBFD1, UBE2G2, DAPK1, MTERF3,
POLR3C, RPS6KA3, NAGA, HEXA, RTN4RL2, FRAT2, PRELID2, BRCA2, SECTM1, GNPNAT1, EMC3, PSMA5, EPB41L4B, NXPE3, CBLN1, DHX35, ENOSF1, RDM1, TSTD2, ERAP1, LINC00526, TM9SF1, SH3YL1, RBPJL, TRDMT1,
UBALD1, MRPL51, EIF5A2, UBAP2, SMARCA4, GK5, CDIP1, GINS1, ATP5MC1, MIR4710, ENDOG, IRF2BP1, IP6K1, PCBD2, TCHP, GNL3L, ZNF30, DOCK8, DNAAF19, WNK2, DOCK8-AS1, RAD51AP1, SMIM14, PARP16, KHSRP,
MCM10, WDR36, TAF12, STIP1, MBTD1, LOC652276, UGGT2, ALDH16A1, ESYT2, SLC7A6OS, SNORA14B, TBCA, MBOAT2, ADPRH, LENG1, TRAF4, CSRP1, EIF5B, PARD6B, HSDL2, ANKRD40, RPA2, EFNB2, DDX5, TMEM117,
RPL31, ARPC5L, PCED1A, TMED3, FANCD2, XKR9, CNPY3, SGMS1, PDIK1L, BCL6B, B4GALT7, XRCC3, SLC11A2, TEX30, ADSS2, DDHD2, SNORA71D, SLC20A2, TTC21B, ZBTB33, TMX3, RAB21, SNHG32, BAZ1B, NABP1,
RNF126, ARL4A, SH2B1, NDUFA13, TMX4, RNPC3, PTPN2, FYCO1, PSMD7, CYRIB, CD58, CELSR2, MRPL15, BOK, SUMO1, SLC25A43, ZDHHC17, KCTD5, GGCT, KCTD13, ASRGL1, SUGP2, DCTN4, TBXAS1, CCDC66,
EBF4, PDZD8, CNOT10, DCP2, DLL4, EIF4A1, CRYM, HPS5, ZC3H11A, DGCR8, ZNF263, LUC7L3, UBAP2L, USP28, STEAP1B, ARL1, STAG3, PTTG1IP, TP53TG1, SLC44A1, DCAF16, TATDN2, SLC5A3, AZIN1, NXT1,
NEURL2, RASGRP1, NDUFC2-KCTD14, MORC3, BMP8B, P2RY1, ITGB3BP, PLOD3, CKS1B, SPINDOC, FAM24B, LPCAT1, POLM, SLC49A4, MCM2, NCAPD2, SYTL2, RMDN1, TMEM161A, NUP153, HOXC10, TLNRD1, TTC17, IRF1, E2F1,
DVL3, SLBP, PNMA3, PI4K2B, ZNF331, EME2, TRIM46, CALR, SCARNA16, KASH5, HMGB2, RASIP1, DRC9, POGZ, SNX15, FZD5, FOXL2, MANSC1, C19orf25, ZNF707, CDC20B, EXD1, TMCO4, SLC2A13, NBN,
THADA, TMEM231, BCL2L11, RNF169, ARFGAP3, E2F6, CCDC102B, NIPSNAP3B, SLC3A2, DPM2, PLD1, UBE2Q1, MCIDAS, FZD8, POLA2, HAND2, TBC1D5, KBTBD7, KIAA0825, NUMBL, TMA7, MIR4683, SLC25A29, NKRF, ITGB3,
PTP4A2, KLHL21, PKD2, MASTL, AIP, SEC14L1, CYB561, SMAD6, TMEM141, MYO19, SMG7, GTF2A1, ISYNA1, ZNF219, RXYLT1, EFTUD2, MIR4687, RHEB, HPS3, TGIF2, TMEM168, ALDH3A2, GK, SYNM, ALG8,
FANCL, HNRNPD, DTNB, JPT2, NUDT8, SCAND1, FBXO27, RPS20, RNF103, SMYD3, PIH1D1, PDCD2L, HNRNPUL2, EIF4B, FUT4, PPM1D, VEZT, MLH3, MIRLET7I, PARP12, PLK3, ATE1, HAS3, PTPN18, ATP1B1,
IFT56, EPB41L5, UBE2D3, IGHMBP2, PAN2, NIPA2, PDLIM1, ANLN, HSF2BP, RAB11FIP1, SDK1, DIS3L2, EIF2B5, UPF1, TESK2, INPP5A, YEATS4, RBFA, SNHG12, SLC12A2, B4GALT4, APP, DGKE, ANKRD37, OTULIN,
GBA1, MAK, QTRT2, MARCHF8, ATP6V0E2, RBM34, ZNF32, ASTE1, B3GAT2, EN2, FAM216A, CENPM, R3HDM1, LOC729970, PON2, RAD50, PRORSD1P, SERF2-C15ORF63, SLC35F6, MC1R, ZNHIT3, DPP7, ANKRD18DP, RFXAP, RAD9A,
YWHAH-AS1, TBC1D12, ISOC1, DUSP9, KCNH4, LOC440028, P2RY11, LHX2, POLI, SEC61A1, WDR6, LRRC26, AK2, RBM48, ELP1, GAA, NOL10, CCDC142, HAUS1, PARP9, STOX1, MRPS25, TRAM1, VRK3, CENPF,
IRAK4, CAMTA1, RAB3GAP2, KCNH8, SEC23IP, LRRC59, PVT1, ACCS, TTLL12, CRIPT, EIF4G1, ABCB10, HEBP1, NADK2, IRF7, AFF4, RETREG2, GPT2, SFXN2, FAM76A, FUNDC2, EIF4H, ZNF420, GJD3, SRP19,
LMLN, CDK6, POMK, PPIL6, LTAP1, REL, H2AX, FBXO5, SMAD4, KANK1, EIF4EBP1, CTDSP1, CHEK1, PFKFB3, TXLNA, VPS18, RAD54B, TOR1AIP1, PRDM10, UTP11, ABCE1, GATAD2A, GDI2, BPTF, SNRNP70,
NHLRC3, FGFBP3, CLIP1, SOCS4, OXCT1, ZNF22, TAOK2, SNHG7, CHMP3, KIF15, KIAA1586, MRPL21, CAND1, RRM2, VMA21, ANAPC7, ATF4, ILF3, PPP1R3B, AMN1, ROBO3, TRMT61A, TCOF1, SCCPDH, TRMT2B,
RANBP1, KANSL3, NMI, FBL, DPY19L4, MZT2A, ZSWIM5, NPTN, CAPZA1, TTC9C, NCK1, PCSK4, HACD2, NEUROG2, DYRK2, TBC1D13, MSL3B, RBBP8, CYP2R1, PPM1L, G3BP2, RELL1, DYNLT2, POLR2H, FBF1,
ZBTB25, FOXK2, ALKBH2, BRCA1, RBM28, SUGCT, ARX, MEAF6, NTHL1, TBCD, MCEE, ETFA, NOL8, GPCPD1, FABP6, TEX22, RTL10, PRELID3B, ZNF33B, WDSUB1, RAB27A, POLR3K, MANBA, CTHRC1, HCRT,
RNF149, AHSA2P, TTC31, MINK1, ABITRAM, TOMM34, RYBP, AGGF1, IPO7, SEC24A, HDAC4, CUL4A, LIPT1, LZTFL1, LAMC3, LCLAT1, MAP4K1, MBNL1, TLCD1, ATP1A1, GABPB1-IT1, P4HB, NFX1, LY75, MAPT,
KCNH1, ATAD5, ARF1, SRRM2, METTL18, TPK1, CTSC, ANKHD1, HSPD1, ECHDC1, CLSPN, HASPIN, MTRFR, POLR1B, ST6GAL1, LRRC75A, SNORA80B, PGAP2, MIR4519, CFAP57, CNOT9, NIPA1, MRPS27, RHBDD2, SDHAF1,
ZCCHC3, RSAD1, KCNG3, NUCLEOLIN, NUP160, STMP1, ZNF607, RAN, SPTY2D1, CMC2, H3P6, SLC35A5, TRIP12, TMEM177, ZNF33A, JKAMP, REXO4, TTI1, FMC1, SMIM15, ZYG11A, CENPB, CPSF1, WNT11, ZNF768,
MINDY2, IL17RB, TIMM13, PALB2, PDIA5, POLD2, MND1, CDCA7L, PGRMC2, BCAS3, TIMM22, C2CD2, FANCA, DIDO1, HNRNPA1P10, MECR, POLR2M, SLC25A28, MYO9B, CDK4, NUDT5, ENO1-AS1, WDR76, ICE2, IMPA2,
HACD3, LAMTOR5, CBX7, C2CD4B, BNIP3, RAP1B, AURKAIP1, TMCO6, NUP98, RRM1, KHK, ZNF174, SIRT1, ZIC5, EEF2K, FAM227B, CRELD1, GMCL1, MKRN2, FANCI, NFATC3, ABHD11, PHLPP1, APOA1, LRIG1,
LSM14A, TGOLN2, ERI2, PLEKHF1, MCM6, TMEM219, METTL21A, MUC1, NDUFAF5, ERRFI1, GUSBP11, CFAP97, ACBD7, AKAP11, POLR1E, MTMR2, RMP64, GLB1L2, SNU13, MANEA, ZFPM2, RCL1, PUS7L, PATZ1, RNF34,
SIK2, AKR7A2, ERCC6L2-AS1, GRK4, RBM7, MITD1, APBA1, EIF2B4, TMEM116, ERLIN1, GLO1, EIF4EBP2, COPS3, LDAH, TJP1, RPRD1B, ANAPC5, HSPBAP1, MATN4, ZNF425, MTERF2, PIP4K2A, SRP68, ALDH1A2, ZBTB21,
CENPK, TRNT1, SDHAF4, RIOK1, LPCAT2, METTL3, CC2D1A, RALGDS, PDK1, HMBS, PRKCQ, XRCC5, RTL8B, SLC16A1, GAS2L3, ADORA2B, KIF2A, RMRP, TOP1, IFT140, KLF9, SNTB2, NAF1, ZNF507, GAS6,
FLAD1, ABHD14B, SNRPD1, MACROH2A1, PPA1, USP3, PDP2, THAP12, HNRNPA3, TINF2, ABTB1, GTF3C6, CENPV, SPOP, CHCHD2, SGTA, PAGR1, TMEM243, RUFY2, TYK2, TIGD2, DCAF11, ILKAP, FOSL1, MAPK12,
C2orf76, FBXL20, ITPRID2, ACAP3, UBE2V2, TFRC, RNASEH2A, BCOR, ZFPM1, TMEM38A, POLE3, FBXO36, SRFBP1, ZNF747, EDRF1, CCDC28B, AK7, MFAP1, SNX24, TCEA1, BCL7C, MIR301B, LACTB2, DUSP22, FUS,
CITED2, NUCB1, RPL35A, CARMIL3, DCPS, CCNF, MIR4707, AQP11, RHEBL1, FKBP9, ATG16L2, ELAC1, SPRY1, DYNLL1, MIR1908, LONRF3, MCM8, MRPL39, CDK5RAP3, KPNB1, EPHX2, SDC1, CYFIP1, PTH2, DDX54,
TMEM63A, NANP, LEMD3, MRE11, ZNF292, C4orf36, EPM2AIP1, LAP3, GINS2, XYLB, COMMD4, EZH2, SLX4IP, FANCF, SIGMAR1, SIAH1, LRRC27, CADM4, CDC45, HDAC2, MYO15B, CCDC126, GOLIM4, CTBP1-DT, UBE2Q2P1,
MRPL3, SLC35A4, RO60, MRPL18, TARBP1, PNKP, MRPL27, TICRR, TAF15, SELENOO, TMED1, CERT1, DKC1, PDK2, RUSC2, TSPAN5, SP9, PAXX, MORC2, WDR18, LNPEP, ENOPH1, UCK1, LSS, MYL6,
FNIP1, ZFP91-CNTF, SRSF7, GGA1, INTS1, UPF2, KIAA1958, GGACT, RBL1, NSD3, LOC374443, XK, NAV1, NOP56, POC1B, UQCC2, DDX31, AEBP2, CENPH, MAZ, MPP3, UXT, DNAAF4-CCPG1, ADI1, CBX5,
EXOC3-AS1, UCHL5, ZBTB35, NAGLU, PIM1, TBR1, HLCS, SPAG7, MTX2, TAGLN2, MGAT2, ERBIN, SHQ1, RPL26, SERBP1, RBPJ, CCS, CNOT6, LATS1, ESCO2, MRGBP, TOLLIP, SEC22C, SYDE2, SMIM26,
SHC1, RNF145, NUDCD3, ZNF485, MPDU1, TMEM131L, TRIM14, SMG7-AS1, SUV39H2, INTS7, ACVR1B, RBBP4, REEP6, GTPBP8, NAE1, ZSCAN32, DANCR, NECAP2, PDCD7, CCNJ, ATG12, EN1, MIR4784, SF3A2, UBL4A,
TRPM7, ASCC3, GBA1LP, ZNRF3, LHX4, ANKRD28, CDKN2D, ADD2, C1orf35, PBX3, CCDC87, MIR17HG, EMC1, ATR, PURA, SPATA13, ARHGEF3, FEM1B, KIF17, SNORD26
